Organism: Homo sapiens
Source: Harmonizome dataset HMDB Metabolites of Enzymes
Set type: metabolite
Association: protein-metabolite associations by manual literature curation
Measurement: association by literature curation

Genes (34):
DGAT1, LIPE, P4HB, LPL, MTTP, APOC3, PNPLA4, APOE, CPT2, SLC27A1, APOA4, PNLIP, CD36, MOGAT1, CPT1A, LIPC, APOB, CPT1B, LIPG, MGLL, LIPF, PLB1, CETP, CES1, MOGAT2,
PNPLA3, LIPA, APOA5, MOGAT3, PNLIPRP2, APOA1, DGAT2, CEL, PNLIPRP1

Gene list: TG(22:0/20:3n6/22:2(13Z,16Z))
Link: http://www.hmdb.ca/metabolites/HMDB46721
